Disease: Childhood Atypical Teratoid/Rhabdoid Tumor
Species: Homo sapiens
Database: DisGeNET, all sources
UMLS: C2347613
Class: Neoplastic Process

Score 0.1 to 0.3 (1):
SMARCB1

Score below 0.1, mostly text-mined (27):
- SPP1 (secreted phosphoprotein 1)
- PROM1 (prominin 1)
- CCND1 (cyclin D1)
- BRAF (B-Raf proto-oncogene, serine/threonine kinase)
- EWSR1 (EWS RNA binding protein 1)
- EZH2 (enhancer of zeste 2 polycomb repressive complex 2 subunit)
- IGF1 (insulin like growth factor 1)
- CD99 (CD99 molecule (Xg blood group))
- MYC (MYC proto-oncogene, bHLH transcription factor)
- PLK1 (polo like kinase 1)
- RHD (Rh blood group D antigen)
- SHH (sonic hedgehog signaling molecule)
- SMARCA4 (SWI/SNF related BAF chromatin remodeling complex subunit ATPase 4)
- TBX5 (T-box transcription factor 5)
- TEAD4 (TEA domain transcription factor 4)
- TLE1 (TLE family member 1, transcriptional corepressor)
- TYR (tyrosinase)
- HMGA2 (high mobility group AT-hook 2)
- FBXW11 (F-box and WD repeat domain containing 11)
- PID1 (phosphotyrosine interaction domain containing 1)
- PRDM16 (PR/SET domain 16)
- LIN28A (lin-28 RNA binding posttranscriptional regulator A)
- CHDM (Chordoma)
- LIN28B (lin-28 RNA binding posttranscriptional regulator B)
- MIRLET7B (microRNA let-7b)
- MIR142 (microRNA 142)
- MIR155 (microRNA 155)
